Organism: Homo sapiens
Source: Harmonizome dataset DepMap CRISPR Gene Dependency
Set type: cell line
Association: gene-cell line associations by sensitivity of cell line to gene knockdown
Measurement: relative cell proliferation

Genes (728):
RIPK1, OTOP3, AFF1, ERCC8, TRADD, NADK2, JMJD1C, PRSS53, FAM13B, BCL11A, HLCS, DCTD, DHTKD1, TOPORS, AMPD3, DCLRE1C, PSIP1, FLT3, SUV39H1, JADE2, MLLT1, ZBTB1, ID3, ZNF592, TNFAIP3,
CMAS, TBK1, MEIS1, NSD3, CTBP1, CLK3, HDAC11, ZBED4, SS18, GSS, ERCC6, SMARCAL1, XCL2, SOX7, ATAD3A, ERG, PATL1, EXOC6, ABCC3, SLC25A13, GCLC, UBN1, ADIPOR2, MLLT10, ZNF629,
BRD9, IKZF1, MID1IP1, PDIA6, TCEAL9, DENND4A, ARHGAP45, MICU1, RECQL5, OR5M8, RBCK1, CARNMT1, TOR1A, MEF2C, PERP, ZCCHC4, LIPT2, SLFN14, BCL2, POTEC, SUB1, UVSSA, GTF2H5, PUS3, COPS7B,
RERE, NNT, SIK3, STEAP3, SCLY, ZBTB2, FHIT, FBXW5, ADGRB2, RAD50, IGLL1, ARHGEF10L, ERCC1, NOTUM, SCAF8, APCDD1, AKAP8, CEBPA, RPRD1A, ALAD, GPR132, TTC14, SPRN, LRRC8C, ATP6V0A2,
PNPLA5, WIZ, ATAD3C, RNASEH1, NQO1, RHNO1, EPSTI1, MED13L, NLRP8, MAML1, GDF10, EBF1, PPP1R12B, KREMEN1, FAM110C, SRM, CYB5R1, MSI2, ZNF518B, CBFA2T3, SLC4A1, SLC5A3, TXNIP, DCK, KRTAP10-11,
URAD, GCKR, TPK1, MRPL52, IFI27L1, LRP8, LRRC43, IDUA, FANCB, SP3, SLC35F6, COX16, FLAD1, LRP1, ATM, PHF10, MORF4L1, KDM1A, HSPB1, ALAS1, SOX15, CYB5D2, TMOD2, EVPL, SMARCD2,
HPRT1, TCF12, KBTBD8, UBE2A, DDX31, FERD3L, HMBS, SMTNL2, FAM193B, RBMS2, ACBD3, AP1M1, HEXD, PIAS4, UBLCP1, COX14, RER1, SEPHS1, ZNF668, RUNX2, KLRG2, PCYT2, PDXK, PKN1, SLC25A19,
DNAJB11, SIRT7, ADGRL1, TMEM145, NLRP4, DHX29, OAZ2, SENP1, SLC61A1, SMARCC1, KDM5C, UNC13D, OR5L2, PET100, ERCC4, UBE2T, STPG1, CDK13, HSPH1, NT5C2, SSTR3, VDAC2, PIH1D1, UGT1A9, SUPT3H,
MDH2, SLC35A1, PREPL, TARM1, PRF1, RNF112, NANOS1, H4C8, OR8S1, LIPT1, GEN1, COMT, BRSK2, FAT1, PPY, COL17A1, RARA, STIP1, UGT1A5, DPF1, KPNA3, BRIP1, MCM9, MBOAT4, IFT140,
THAP8, HEATR5B, POTEF, GTPBP8, TXNRD2, CLIP3, PPM1N, TMEM151A, SDHAF4, PODN, SLX4, IKBKG, WDR41, EXOC7, SLC25A1, DOT1L, TNIP1, LDLRAP1, TNC, GCLM, PCDHAC1, USP34, TMEM208, HS3ST3A1, UROS,
G3BP1, TAC4, ORC2, PHOSPHO1, FANCL, EMSY, DPH5, RC3H1, MED16, BPGM, GIGYF1, RAVER1, VSIG10, FGD5, RSPH14, FH, ADAMTS2, HMGCLL1, VPS8, ATP13A2, STX6, SLC16A1, BRD1, KLHDC9, RNF31,
FAAP24, FANCE, TICAM2, SP1, LHCGR, PDLIM2, BIRC2, LECT2, GRAMD1B, NCOR2, KMT2A, CCER1, AQP3, NHLH2, NOD1, KCNH2, KAT6A, SLC19A1, ZNF281, HMGXB3, COLQ, CABIN1, NCKAP1L, RFWD3, BBC3,
TMCC3, GIPC1, TCF23, TIMM10B, MRPS33, ACTRT2, NUP188, PRKAA1, CCDC159, AGXT2, GOT1, KAT7, SLC25A51, PPCDC, KGD4, CARD14, DCPS, MYB, ACTR5, PPP4R3B, SHCBP1L, EIF4E2, PQBP1, CNOT10, FANCI,
RPUSD3, CHST4, ZBTB10, ATP13A1, GIGYF2, KLF11, SOX18, TTC34, GPR19, KIR2DL1, VWDE, CILP, DDX39A, FAAP100, FANCD2, GLMP, AFTPH, PLCL1, CHRNE, WSB1, WDR4, SLC9A5, MTNR1B, ZFP64, SPATA12,
HNRNPA3, ZNF644, SLC33A2, SCO2, ABI3BP, SLC1A4, ARID4B, ATP8A2, DNAJC2, FERMT3, RAD52, ULK1, CAPN14, MAF1, PIK3CD, LCOR, TSPYL6, BRMS1, PTP4A2, SMARCD1, AK2, PDE3B, TRIM49D1, ITK, SCAF1,
EFNA3, MAPK14, MED23, PSMF1, HOXA9, MEA1, ID1, RSRC2, OR5A1, HSP90AB1, HAT1, PPP1R13L, MRPL11, OXSM, OGA, CACNA1F, KMT2B, SGSM1, MAP3K7, POLE4, RNASEH2A, CHIC2, ZNF770, REXO2, KRTAP9-8,
FANCC, SDHAF1, PIGZ, ZMIZ1, GNE, CXCR3, PHKG2, LGALS12, CD320, CALM2, NPB, VPS37D, SCRIB, ARID3A, HDDC2, SCN8A, FANCA, SEC62, TET2, ACTC1, PPCS, IRF2BP2, DAXX, PLCB2, TMEM74B,
NUP37, SRSF5, G3BP2, CBFB, CCND3, MATR3, OR13C9, SERF2, MRPL42, PRDM8, GIP, DMAC1, PNMA1, PMVK, ESM1, GOT2, PGAP1, R3HCC1L, CCL28, CARS2, ANKRD34B, COX18, RANBP3, ZEB2, DCHS1,
SIVA1, NEO1, FANCG, CDK5R2, QTGAL, GRP, CEP170B, DMRTB1, JARID2, ADCK2, DAW1, S1PR5, TUBB2A, C10orf62, SLC7A1, CATSPER4, SPICE1, PRKD2, RLF, MTG1, ALKBH8, CFAP107, LAMTOR1, ELN, FRMD6,
FBXO17, DDX19A, H3C11, MTRFR, MTCH2, GFUS, KRTAP5-1, CHTOP, IBA57, SDHA, BNIP5, NCOA5, PMM2, USH1G, GPATCH8, CCM2, CPT1A, SREK1, SYNCRIP, CARMIL2, PCSK4, LAYN, RNASEH2C, NDUFS7, GPR156,
GNA12, MRPS15, DCAF15, NANS, RCOR1, RABIF, ACACA, DARS2, MBNL1, CHTF18, ZMYND8, PLS1, ANAPC7, PABPC4, MCPH1, SLC20A1, ITPKB, PRAMEF20, NFKB1, MYOCD, HNRNPA2B1, RBM12, SETD1B, AP1G1, SSTR5,
OVOL2, CNOT12, CMIP, SH3PXD2A, WNT3, NLRP6, JRKL, SUPT7L, XRCC1, CAPN6, OR8D4, MANEAL, H2BC10, NEURL2, PICALM, NMNAT1, LIG1, MED15, ZC3H4, CDIN1, ATRX, ARID1B, CEP43, KRT12, FANCF,
PI4KB, APTX, COL20A1, KCNC3, ITIH1, DHX30, CEP55, IL36R, MAN1A2, MTERF3, RCN1, DAG1, SLC25A28, DLD, CCDC32, CCNC, PDGFA, HNRNPD, SALL3, TBC1D14, TADA1, GRSF1, ATAD5, STK11, FANCM,
DAZAP1, NRSN2, FYN, MTMR11, CTC1, IL17RC, TRNAU1AP, DENND5B, ADAT2, AMPH, TIPE3, DIXDC1, SULT1A1, RARB, FBXL19, YDJC, KRT7, ADRA2B, GCSH, GFM2, MCAT, C1QC, DOCK2, MEAF6, LZTS2,
TRAF2, SLC34A3, ERCC6L2, MTHFD1L, SUN3, CCDC83, DPH1, NDUFAF6, DAB2IP, CYP1A1, PDLIM4, TRUB2, BSN, KCNH4, CA6, POLG, ELOA, CPOX, CHCHD10, FAM168A, THOC6, ACCS, MEN1, RB1CC1, CD300C,
MSL1, ISCA1, GON4L, OR6B3, AURKAIP1, H3C2, IQSEC3, DDA1, PRKAG3, CYSRT1, WIPI2, OR6Y1, CXCL2, MT1B, MTIF2, CUL4A, PRPSAP1, NARS2, PCDHGA12, ADIPOQ, OSBPL10, DLEU7, DRAP1, NIPBL, GET4,
CNPY2, TTYH3, MRPS17, FIS1, VPS53, EFCAB14, JMJD6, GAS7, DHODH, NDUFA10, OAZ1, LBHD1, COA6, RTL8C, VPS29, GTSE1, RAB11A, TALDO1, TRABD, LCT, CEP250, NCKAP5L, ZDHHC7, XPR1, TLX3,
E2F4, EHMT2, RLIM, MRPL20, NCLN, UNK, ARL8A, MRPL47, ARMH3, RASSF5, PRCC, OR6V1, OR6C70, DHX35, OR10K2, TGFBR3L, WWC2, GATB, SLC2A10, MTHFD1, DYNC2H1, CYP2E1, TBX19, ZDHHC12, VPS45,
MMD, SERP1, ENTREP2, DAOA, CCDC47, APBB1, CCNF, SSBP1, P4HTM, ATG9A, MRPL22, SLC45A1, ANKH, STN1, TUFM, CPXM2, CBLL1, KRTAP5-3, GRIP1, TOMM7, PAQR8, POT1, SHARPIN, DPH6, ATIC,
AGFG1, ARID5A, ATXN2

Gene list: HB1119
B-Lymphoblastic Leukemia/Lymphoma cell line (Cancer Dependency Map)
Link: https://depmap.org/portal/cell_line/ACH-001736
